Organism: Homo sapiens
Source: Harmonizome dataset Pathway Commons Protein-Protein Interactions
Set type: interacting protein
Association: protein-protein associations from low-throughput or high-throughput protein-protein interaction data
Measurement: association by data aggregation

Genes (7):
CNEP1R1, HNF4A, LPIN1, LPIN2, LPIN3, NRF1, UBC

Gene set: CTDNEP1
CTD nuclear envelope phosphatase 1.  (NCBI Entrez Gene Database, 23399)
Link: http://www.ncbi.nlm.nih.gov/gene/23399
